Organism: Mus musculus
Source: Rat Genome Database disease ontology annotations
Evidence codes: IAGP association of genotype and phenotype; ISO sequence orthology

Genes annotated directly (2):
- Dll3 (delta like canonical Notch ligand 3): IAGP from MouseDO; ISO from OMIM; ISO from ClinVar PMID:10742114
- Mesp2 (mesoderm posterior 2): ISO from ClinVar PMID:25741868

Disease: spondylocostal dysostosis 1
A spondylocostal dysostosis that has material basis in homozygous or compound heterozygous mutation in the DLL3 gene on chromosome 19q13.2.
Identifier: DOID:0112365
Synonyms: autosomal recessive spondylocostal dysostosis 1; costovertebral dysplasia; DLL3-related condition; DLL3-related disorder; Jarcho-Levin syndrome; SCDO1
Parent terms: is a syndrome; is a Spondylocostal Dysostosis, Autosomal Recessive; is a Multiple Abnormalities; is a Diaphragmatic Hernia
